GO term: Slx1-Slx4 complex
Species: Candidozyma auris
Database: Gene Ontology annotations
Description: A heterodimeric protein complex that possesses an endonuclease activity that specifically cleaves certain types of branched DNA structures; because such structures often form during the replication ribosomal DNA (rDNA) repeats, the complex plays a role in the maintenance of rDNA. The subunits are known as Slx1 and Slx 4 in budding and fission yeasts, and are conserved in eukaryotes.
Identifier: GO:0033557
Parent terms: is a nuclear protein-containing complex; part of nuclear chromosome
Aspect: cellular component
Evidence codes: IEA electronic annotation

Genes annotated directly (1):
- CJI97_002214: part of, IEA
